NADP binding
Sus scrofa, Gene Ontology annotations

Binding to nicotinamide-adenine dinucleotide phosphate, a coenzyme involved in many redox and biosynthetic reactions; binding may be to either the oxidized form, NADP+, or the reduced form, NADPH.

Identifier: GO:0050661
Synonyms: nicotinamide adenine dinucleotide phosphate binding
Parent terms: is a adenyl nucleotide binding
Child terms with annotated genes: NADP+ binding (2); NADPH binding (12)
Aspect: molecular function
Evidence codes: IBA biological aspect of ancestor; IDA direct assay; IEA electronic annotation

Genes annotated directly (3):
- DHFR (dihydrofolate reductase): enables, IEA; IBA
- DPYD (dihydropyrimidine dehydrogenase): enables, IDA PMID:11988088; IDA PMID:8373446; IBA; IEA
- PGD (phosphogluconate dehydrogenase): enables, IEA; IBA

Genes annotated directly: enables, IEA (24):
NNT GLYR1 ASPDH FMO2 FMO3 HMGCR GAPDHS HIBADH NOS3 FMO5 LOC100151788 FMO4 CAT GAPDH NDOR1 NOS2 GSR POR H6PD NOS1 I3LIW4 G6PD HSD11B1 FMO1

Further genes annotated to more specific terms (12):
- CBR3 (carbonyl reductase 3)
- CRYZ (crystallin zeta)
- CYBB (cytochrome b-245 beta chain)
- DECR1 (2,4-dienoyl-CoA reductase 1)
- DUOX1 (dual oxidase 1)
- DUS2 (dihydrouridine synthase 2)
- GMDS (GDP-mannose 4,6-dehydratase)
- GRHPR (glyoxylate and hydroxypyruvate reductase)
- KCNAB1 (potassium voltage-gated channel subfamily A regulatory beta subunit 1)
- ME3 (malic enzyme 3)
- MTRR (5-methyltetrahydrofolate-homocysteine methyltransferase reductase)
- QDPR (quinoid dihydropteridine reductase)
